axon extension
Homo sapiens, Gene Ontology annotations

Long distance growth of a single axon process involved in cellular development.

Identifier: GO:0048675
Synonyms: axon extension involved in development
Parent terms: is a neuron projection extension; part of axonogenesis
Child terms with annotated genes: axon extension involved in axon guidance (8)
Aspect: biological process
Evidence codes: IBA biological aspect of ancestor; IDA direct assay; IEA electronic annotation; IMP mutant phenotype; ISS sequence or structural similarity; TAS traceable author statement

Genes annotated directly (10):
- AUTS2 (activator of transcription and developmental regulator AUTS2): involved in, ISS
- C9orf72 (C9orf72-SMCR8 complex subunit): involved in, IMP PMID:27723745; IBA; IEA
- CDK5 (cyclin dependent kinase 5): involved in, TAS PMID:21473899
- CYFIP1 (cytoplasmic FMR1 interacting protein 1): involved in, IMP PMID:16260607
- MAP1B (microtubule associated protein 1B): involved in, TAS PMID:26609151
- NLGN3 (neuroligin 3): involved in, ISS
- PPP3CB (protein phosphatase 3 catalytic subunit beta): involved in, TAS PMID:21531385
- SLC9A6 (solute carrier family 9 member A6): acts upstream of or within, IDA PMID:24035762
- SSNA1 (SS nuclear autoantigen 1): involved in, IMP PMID:25390646; ISS; IBA; IEA
- USP9X (ubiquitin specific peptidase 9 X-linked): involved in, IMP PMID:24607389

Genes annotated directly: involved in, IBA (5):
- ULK2 (unc-51 like autophagy activating kinase 2)
- DCLK1 (doublecortin like kinase 1)
- ULK1 (unc-51 like autophagy activating kinase 1)
- SEMA5B (semaphorin 5B)
- SEMA5A (semaphorin 5A)

Genes annotated directly: involved in, IEA (4):
EDN2, EDN1, EDN3, EDNRA

Further genes annotated to more specific terms (8):
- ALCAM (activated leukocyte cell adhesion molecule)
- NRP1 (neuropilin 1)
- NRP2 (neuropilin 2)
- SEMA3A (semaphorin 3A)
- SEMA3F (semaphorin 3F)
- SLIT1 (slit guidance ligand 1)
- SLIT2 (slit guidance ligand 2)
- SLIT3 (slit guidance ligand 3)
